Gene list: Human adenovirus 16 DNA binding protein (gene: E2A)
Species: Homo sapiens
Database: Enrichr library Virus-Host PPI P-HIPSTer 2020
Set type: human proteins that interact, or are predicted to interact, with a virus or viral protein
Resource: http://phipster.org/

Genes (26):
APP, CDK2, CHERP, CSNK2A1, CTNNB1, EP300, FN1, GRB2, H2BC21, H4C1, HSP90AB1, MSN, NPM1, PRPF40A, SFN, SRC, STAT1, TCERG1, UBC, UBD, YWHAB, YWHAE, YWHAG, YWHAH, YWHAQ,
YWHAZ
